Organism: Rattus norvegicus
Source: Gene Ontology annotations
Aspect: biological process
Evidence codes: IBA biological aspect of ancestor; IEA electronic annotation; ISO sequence orthology; ISS sequence or structural similarity

Genes annotated directly (6):
- Ednra (endothelin receptor type A): involved in, IEA
- Fn1 (fibronectin 1): involved in, ISO
- Gdnf (glial cell derived neurotrophic factor): involved in, ISS; ISO
- Phox2b (paired-like homeobox 2b): involved in, ISO
- Sox10 (SRY-box transcription factor 10): acts upstream of or within, ISO | involved in, IBA; ISO
- Sox8 (SRY-box transcription factor 8): involved in, ISS; IBA; IEA; ISO

Genes annotated directly: involved in, IEA; ISO (5):
Phactr4, Ednrb, Kif26a, Slc6a4, Gfap

Genes annotated directly: acts upstream of or within, ISO (4):
Hlx, Ntf3, Ret, Tlx2

GO term: enteric nervous system development
The process whose specific outcome is the progression of the enteric nervous system over time, from its formation to the mature structure. The enteric nervous system is composed of two ganglionated neural plexuses in the gut wall which form one of the three major divisions of the autonomic nervous system. The enteric nervous system innervates the gastrointestinal tract, the pancreas, and the gallbladder. It contains sensory neurons, interneurons, and motor neurons. Thus the circuitry can autonomously sense the tension and the chemical environment in the gut and regulate blood vessel tone, motility, secretions, and fluid transport. The system is itself governed by the central nervous system and receives both parasympathetic and sympathetic innervation.
Identifier: GO:0048484
Parent terms: is a system development; is a animal gross anatomical part developmental process; part of autonomic nervous system development
